NAT1
Drosophila melanogaster, FlyEnrichr library GO Molecular Function 2018

Set type: genes annotated to a Gene Ontology molecular function

Genes (55):
fus, CG31156, Top2, shep, msl-3, eIF3a, Spt5, smg, Nelf-E, RpS5b, Tis11, Spx, LS2, CG3594, CG4119, hfp, Imp, bol, Vps36, sqd, nito, CG11454, su(f), CG10466, CG44249,
Fmr1, CG4896, RpS5a, Nab2, tsu, CG3808, msi, eIF3b, CG14230, Cbp80, snf, Cpsf6, La, CG9346, caz, CG14718, cpo, Cpsf5, heph, Edc3, orb2, Rox8, CG4887, cocoon, Rnp4F,
rump, lin-28, eIF4B, CstF64, pAbp
